GO term: inositol-4,5-bisphosphate 5-phosphatase activity
Species: Candida dubliniensis CD36
Database: Gene Ontology annotations
Description: Catalysis of the reaction: 1D-myo-inositol 4,5-bisphosphate + H2O = 1D-myo-inositol 4-phosphate + phosphate.
Identifier: GO:0030487
Parent terms: is a inositol bisphosphate phosphatase activity
Aspect: molecular function
Evidence codes: IEA electronic annotation

Genes annotated directly (1):
- CD36_22490 (phosphatidylinositol-3-/phosphoinositide 5-phosphatase): enables, IEA
